GOBP_REGULATION_OF_ESTABLISHMENT_OR_MAINTENANCE_OF_CELL_POLARITY
Homo sapiens, MSigDB 2026.2.Hs, GO biological process

regulation of establishment or maintenance of cell polarity

Exact source: GO:0032878

Members (24):
RIPOR2 CDH5 LLGL1 SHTN1 DOCK8 ABL2 KANK1 KIF20B KRIT1 ROCK1 FLOT2 ABL1 TEK RUFY3 LLGL2 ARFGEF1 RACK1 ROCK2 PLEKHG3 GSN CFL1 CYRIB RAP1B ANKFN1
